Organism: Homo sapiens
Source: miEAA, GO Annotations indirect mature

microRNAs (731):
hsa-miR-23a-5p, hsa-miR-3159, hsa-miR-3179, hsa-miR-4653-3p, hsa-miR-548aw, hsa-miR-4446-3p, hsa-miR-378a-3p, hsa-miR-6809-5p, hsa-miR-1247-3p, hsa-miR-4768-3p, hsa-miR-191-3p, hsa-miR-520h, hsa-miR-651-3p, hsa-miR-4793-3p, hsa-miR-544b, hsa-miR-6512-5p, hsa-miR-183-3p, hsa-miR-4717-3p, hsa-miR-4796-3p, hsa-miR-4649-3p, hsa-miR-221-3p, hsa-miR-449b-5p, hsa-miR-548ah-3p, hsa-miR-6747-3p, hsa-miR-6855-5p,
hsa-miR-182-5p, hsa-miR-4735-3p, hsa-miR-6773-3p, hsa-miR-4424, hsa-miR-455-5p, hsa-miR-378a-5p, hsa-miR-300, hsa-miR-3677-5p, hsa-miR-20b-5p, hsa-miR-1275, hsa-miR-500b-3p, hsa-miR-4644, hsa-miR-3144-3p, hsa-miR-6734-3p, hsa-miR-379-5p, hsa-miR-93-5p, hsa-miR-6516-5p, hsa-miR-652-3p, hsa-miR-3939, hsa-miR-4537, hsa-miR-30a-5p, hsa-miR-2909, hsa-miR-559, hsa-miR-6779-5p, hsa-miR-4514,
hsa-miR-4728-5p, hsa-miR-3622b-3p, hsa-miR-6511a-5p, hsa-miR-4509, hsa-miR-1304-3p, hsa-miR-6130, hsa-miR-574-5p, hsa-miR-6501-3p, hsa-let-7f-5p, hsa-miR-6864-3p, hsa-miR-508-5p, hsa-miR-219b-3p, hsa-miR-570-3p, hsa-miR-5580-3p, hsa-miR-4495, hsa-miR-17-5p, hsa-miR-339-5p, hsa-miR-4667-3p, hsa-miR-608, hsa-miR-302b-5p, hsa-miR-302c-3p, hsa-miR-6849-3p, hsa-miR-6803-5p, hsa-miR-603, hsa-miR-548f-5p,
hsa-miR-4744, hsa-miR-4707-3p, hsa-miR-4433a-3p, hsa-miR-423-3p, hsa-miR-3689a-3p, hsa-miR-7109-3p, hsa-miR-106b-3p, hsa-miR-1296-5p, hsa-miR-766-3p, hsa-miR-19b-3p, hsa-miR-3689b-3p, hsa-miR-148b-3p, hsa-miR-455-3p, hsa-miR-4271, hsa-miR-4262, hsa-miR-5695, hsa-miR-5193, hsa-miR-4306, hsa-miR-6874-5p, hsa-miR-1324, hsa-miR-892c-5p, hsa-miR-548x-5p, hsa-miR-133b, hsa-miR-877-5p, hsa-miR-490-5p,
hsa-miR-6798-5p, hsa-miR-452-3p, hsa-miR-4477b, hsa-miR-153-3p, hsa-miR-4534, hsa-miR-377-5p, hsa-miR-1294, hsa-miR-6500-5p, hsa-miR-6883-5p, hsa-miR-648, hsa-miR-3918, hsa-miR-4665-5p, hsa-miR-3928-5p, hsa-miR-4651, hsa-miR-27a-5p, hsa-miR-4275, hsa-miR-6780b-5p, hsa-miR-4296, hsa-miR-7106-5p, hsa-miR-6072, hsa-miR-548b-5p, hsa-miR-30c-2-3p, hsa-miR-4487, hsa-miR-5581-3p, hsa-miR-6848-3p,
hsa-miR-122-3p, hsa-miR-6846-5p, hsa-miR-6890-5p, hsa-miR-6869-5p, hsa-miR-33a-5p, hsa-miR-491-5p, hsa-miR-484, hsa-miR-758-5p, hsa-miR-30b-3p, hsa-miR-769-5p, hsa-miR-320a-3p, hsa-miR-3925-5p, hsa-miR-548k, hsa-miR-3175, hsa-miR-623, hsa-miR-130b-5p, hsa-miR-4704-3p, hsa-miR-133a-3p, hsa-miR-511-3p, hsa-miR-331-3p, hsa-miR-130a-5p, hsa-miR-4784, hsa-miR-548ay-5p, hsa-miR-1236-3p, hsa-miR-4510,
hsa-miR-520c-3p, hsa-miR-1292-5p, hsa-miR-642a-5p, hsa-miR-181c-5p, hsa-miR-3119, hsa-miR-708-3p, hsa-miR-450b-5p, hsa-miR-6727-3p, hsa-miR-5000-3p, hsa-miR-4797-5p, hsa-miR-3188, hsa-miR-4646-5p, hsa-miR-5708, hsa-miR-4324, hsa-miR-8485, hsa-miR-4433b-3p, hsa-miR-1237-5p, hsa-miR-181b-5p, hsa-miR-23b-3p, hsa-miR-6715b-5p, hsa-let-7i-5p, hsa-miR-6894-5p, hsa-miR-7161-5p, hsa-miR-4284, hsa-miR-4697-5p,
hsa-miR-202-3p, hsa-miR-3120-5p, hsa-miR-550a-5p, hsa-miR-329-3p, hsa-miR-4742-5p, hsa-miR-5587-5p, hsa-miR-3924, hsa-miR-148a-3p, hsa-miR-3934-5p, hsa-miR-572, hsa-miR-4645-5p, hsa-miR-764, hsa-miR-512-3p, hsa-miR-218-5p, hsa-miR-3654, hsa-miR-6879-3p, hsa-miR-4268, hsa-miR-571, hsa-miR-6878-3p, hsa-miR-548j-3p, hsa-miR-4682, hsa-miR-507, hsa-miR-28-3p, hsa-miR-7154-3p, hsa-miR-193a-3p,
hsa-miR-3122, hsa-miR-941, hsa-miR-4793-5p, hsa-miR-107, hsa-miR-450a-2-3p, hsa-miR-6868-3p, hsa-miR-1179, hsa-miR-302d-3p, hsa-miR-18a-3p, hsa-miR-4691-5p, hsa-miR-449c-5p, hsa-miR-548ad-5p, hsa-let-7d-5p, hsa-miR-548w, hsa-miR-139-5p, hsa-miR-6741-3p, hsa-miR-1273c, hsa-miR-3160-3p, hsa-miR-6848-5p, hsa-miR-7153-3p, hsa-miR-3150b-3p, hsa-miR-1200, hsa-miR-4436b-5p, hsa-miR-7157-3p, hsa-miR-1248,
hsa-miR-6512-3p, hsa-miR-4693-3p, hsa-miR-8054, hsa-miR-216b-3p, hsa-miR-4727-3p, hsa-miR-1183, hsa-miR-338-3p, hsa-miR-3663-5p, hsa-miR-887-5p, hsa-miR-6780a-5p, hsa-miR-30e-5p, hsa-miR-328-3p, hsa-miR-548o-5p, hsa-miR-6744-3p, hsa-miR-5572, hsa-miR-4524a-3p, hsa-miR-3941, hsa-miR-4427, hsa-miR-106a-3p, hsa-miR-4802-3p, hsa-miR-125a-3p, hsa-miR-376c-3p, hsa-miR-3152-3p, hsa-miR-2110, hsa-miR-543,
hsa-miR-302a-3p, hsa-miR-519d-3p, hsa-miR-18a-5p, hsa-miR-410-3p, hsa-miR-3529-5p, hsa-miR-324-5p, hsa-miR-3170, hsa-miR-655-5p, hsa-miR-23b-5p, hsa-miR-548l, hsa-miR-381-3p, hsa-miR-4458, hsa-miR-548z, hsa-miR-1468-3p, hsa-miR-1266-3p, hsa-miR-548a-3p, hsa-miR-128-3p, hsa-miR-1301-3p, hsa-miR-4638-5p, hsa-miR-98-3p, hsa-miR-223-5p, hsa-miR-203a-3p, hsa-miR-101-5p, hsa-miR-4724-5p, hsa-miR-505-3p,
hsa-miR-6127, hsa-miR-185-5p, hsa-miR-616-5p, hsa-miR-548az-5p, hsa-miR-181d-5p, hsa-miR-34a-5p, hsa-miR-548s, hsa-miR-548aq-5p, hsa-miR-155-5p, hsa-miR-582-5p, hsa-miR-6077, hsa-miR-545-5p, hsa-miR-7844-5p, hsa-miR-4745-5p, hsa-miR-449a, hsa-miR-548p, hsa-miR-2682-5p, hsa-miR-548am-3p, hsa-miR-4695-3p, hsa-miR-4710, hsa-miR-1255b-5p, hsa-miR-520b-3p, hsa-miR-520g-3p, hsa-miR-520f-5p, hsa-miR-371a-5p,
hsa-miR-5589-5p, hsa-miR-7-5p, hsa-miR-450a-1-3p, hsa-miR-548av-5p, hsa-miR-6790-3p, hsa-miR-4252, hsa-miR-4668-3p, hsa-miR-8085, hsa-miR-186-3p, hsa-let-7f-1-3p, hsa-miR-6764-5p, hsa-miR-891b, hsa-miR-4684-5p, hsa-miR-4421, hsa-miR-5008-5p, hsa-miR-6753-5p, hsa-miR-21-5p, hsa-miR-210-3p, hsa-miR-2467-3p, hsa-miR-1281, hsa-miR-3919, hsa-miR-374c-3p, hsa-miR-4528, hsa-miR-187-5p, hsa-miR-3134,
hsa-miR-548bb-5p, hsa-miR-7151-3p, hsa-miR-6791-3p, hsa-miR-552-3p, hsa-miR-205-5p, hsa-miR-6838-5p, hsa-miR-486-3p, hsa-miR-320b, hsa-miR-7109-5p, hsa-miR-3123, hsa-miR-4722-5p, hsa-let-7i-3p, hsa-miR-548bb-3p, hsa-miR-4279, hsa-miR-372-5p, hsa-miR-1539, hsa-miR-6513-5p, hsa-miR-548c-3p, hsa-miR-3145-5p, hsa-miR-34b-5p, hsa-miR-7110-3p, hsa-miR-8084, hsa-miR-195-5p, hsa-miR-580-3p, hsa-miR-6737-3p,
hsa-miR-4260, hsa-miR-3920, hsa-miR-5011-5p, hsa-miR-1228-3p, hsa-miR-1910-3p, hsa-miR-550b-2-5p, hsa-miR-548ab, hsa-let-7a-3p, hsa-miR-4789-5p, hsa-miR-548h-5p, hsa-miR-548t-5p, hsa-miR-6133, hsa-miR-6882-3p, hsa-miR-4642, hsa-miR-1296-3p, hsa-miR-127-5p, hsa-miR-6515-3p, hsa-miR-548y, hsa-miR-6884-5p, hsa-miR-4726-3p, hsa-miR-7977, hsa-miR-4695-5p, hsa-miR-3936, hsa-miR-595, hsa-miR-20a-5p,
hsa-miR-30c-5p, hsa-miR-940, hsa-miR-548av-3p, hsa-miR-6070, hsa-miR-4748, hsa-miR-6889-3p, hsa-miR-4314, hsa-miR-101-3p, hsa-miR-4481, hsa-miR-6884-3p, hsa-miR-4310, hsa-miR-1827, hsa-miR-6833-3p, hsa-miR-650, hsa-miR-4766-3p, hsa-miR-526b-5p, hsa-miR-106a-5p, hsa-miR-6831-5p, hsa-miR-3192-3p, hsa-miR-135b-5p, hsa-miR-18b-5p, hsa-miR-31-5p, hsa-miR-3156-3p, hsa-miR-1-3p, hsa-miR-153-5p,
hsa-miR-6806-3p, hsa-miR-6893-5p, hsa-let-7b-5p, hsa-miR-1911-3p, hsa-miR-4265, hsa-miR-6832-5p, hsa-miR-3913-5p, hsa-miR-6881-3p, hsa-miR-4733-3p, hsa-miR-1915-3p, hsa-miR-23a-3p, hsa-miR-4454, hsa-miR-6808-5p, hsa-miR-373-5p, hsa-miR-6514-3p, hsa-miR-5192, hsa-miR-498-5p, hsa-miR-4432, hsa-miR-6878-5p, hsa-miR-6866-5p, hsa-miR-137-3p, hsa-miR-219a-1-3p, hsa-miR-6873-5p, hsa-miR-15a-5p, hsa-miR-302e,
hsa-miR-296-3p, hsa-miR-3927-3p, hsa-miR-15b-5p, hsa-miR-6890-3p, hsa-miR-4328, hsa-miR-21-3p, hsa-miR-6771-5p, hsa-miR-4446-5p, hsa-miR-326, hsa-miR-4452, hsa-miR-19a-3p, hsa-miR-190a-3p, hsa-miR-6749-3p, hsa-miR-636, hsa-miR-532-3p, hsa-miR-1306-5p, hsa-miR-548e-3p, hsa-miR-29b-1-5p, hsa-miR-548ap-5p, hsa-miR-4721, hsa-miR-548d-3p, hsa-miR-421, hsa-miR-6788-5p, hsa-miR-140-3p, hsa-miR-485-5p,
hsa-miR-1237-3p, hsa-miR-7155-3p, hsa-miR-520f-3p, hsa-miR-6748-3p, hsa-miR-576-5p, hsa-miR-4772-3p, hsa-miR-196a-3p, hsa-miR-23c, hsa-miR-5088-5p, hsa-miR-548ar-5p, hsa-miR-122b-3p, hsa-miR-4696, hsa-miR-548f-3p, hsa-miR-4708-3p, hsa-let-7a-2-3p, hsa-miR-642a-3p, hsa-miR-6772-3p, hsa-miR-373-3p, hsa-miR-6865-3p, hsa-miR-548am-5p, hsa-miR-6506-5p, hsa-miR-4723-5p, hsa-miR-3065-5p, hsa-miR-4322, hsa-miR-5699-3p,
hsa-miR-584-5p, hsa-miR-3074-3p, hsa-miR-135a-5p, hsa-miR-152-5p, hsa-miR-6870-5p, hsa-miR-302b-3p, hsa-miR-6720-5p, hsa-miR-4683, hsa-miR-3154, hsa-miR-4755-5p, hsa-miR-4688, hsa-miR-548ak, hsa-miR-16-5p, hsa-miR-3612, hsa-miR-5698, hsa-miR-1303, hsa-miR-1231, hsa-miR-223-3p, hsa-miR-377-3p, hsa-miR-302f, hsa-miR-1255a, hsa-miR-640, hsa-miR-4451, hsa-let-7g-5p, hsa-miR-6887-5p,
hsa-miR-132-3p, hsa-miR-4301, hsa-miR-548u, hsa-miR-2115-3p, hsa-miR-335-5p, hsa-miR-4731-5p, hsa-miR-548n, hsa-miR-4699-3p, hsa-miR-141-5p, hsa-miR-765, hsa-miR-6778-5p, hsa-miR-6778-3p, hsa-miR-548ar-3p, hsa-miR-551b-5p, hsa-miR-6760-5p, hsa-miR-4263, hsa-miR-4448, hsa-miR-4269, hsa-miR-5089-5p, hsa-miR-503-5p, hsa-miR-4673, hsa-miR-361-5p, hsa-miR-98-5p, hsa-miR-3606-5p, hsa-miR-432-5p,
hsa-miR-5196-3p, hsa-miR-548au-5p, hsa-miR-3177-5p, hsa-miR-6089, hsa-let-7g-3p, hsa-miR-362-3p, hsa-miR-4722-3p, hsa-miR-3158-3p, hsa-let-7b-3p, hsa-miR-6740-5p, hsa-miR-218-2-3p, hsa-miR-6813-3p, hsa-miR-188-3p, hsa-miR-6891-3p, hsa-miR-1913, hsa-miR-142-3p, hsa-miR-596, hsa-miR-4485-5p, hsa-miR-6807-5p, hsa-miR-513a-5p, hsa-miR-1279, hsa-miR-24-3p, hsa-miR-506-5p, hsa-miR-3689c, hsa-miR-4488,
hsa-miR-134-3p, hsa-miR-548as-5p, hsa-miR-548g-5p, hsa-miR-548d-5p, hsa-miR-4740-3p, hsa-miR-4633-3p, hsa-miR-8082, hsa-miR-548i, hsa-miR-92a-2-5p, hsa-miR-1226-3p, hsa-miR-520d-3p, hsa-let-7c-5p, hsa-miR-548ah-5p, hsa-miR-25-5p, hsa-miR-4436a, hsa-miR-520a-3p, hsa-miR-548ac, hsa-miR-3124-3p, hsa-miR-20a-3p, hsa-miR-129-5p, hsa-miR-34c-5p, hsa-miR-1976, hsa-miR-145-3p, hsa-miR-6843-3p, hsa-miR-548aq-3p,
hsa-miR-3672, hsa-miR-8070, hsa-miR-942-5p, hsa-miR-5007-3p, hsa-miR-4476, hsa-miR-30d-5p, hsa-miR-6086, hsa-miR-3136-3p, hsa-miR-375-3p, hsa-miR-671-5p, hsa-miR-6792-3p, hsa-miR-2276-5p, hsa-miR-3934-3p, hsa-miR-3120-3p, hsa-miR-885-3p, hsa-miR-548x-3p, hsa-miR-548ae-3p, hsa-miR-424-5p, hsa-miR-6796-3p, hsa-miR-6129, hsa-miR-106b-5p, hsa-miR-181a-5p, hsa-miR-548ae-5p, hsa-miR-4643, hsa-miR-345-5p,
hsa-miR-124-3p, hsa-miR-557, hsa-miR-515-5p, hsa-miR-3157-5p, hsa-miR-22-3p, hsa-miR-3184-5p, hsa-miR-3622a-3p, hsa-miR-548j-5p, hsa-miR-548aj-5p, hsa-miR-29b-3p, hsa-miR-451b, hsa-miR-3192-5p, hsa-miR-371b-5p, hsa-miR-548h-3p, hsa-miR-3174, hsa-miR-766-5p, hsa-miR-6873-3p, hsa-miR-26b-5p, hsa-miR-1914-5p, hsa-miR-548aj-3p, hsa-miR-100-5p, hsa-miR-4478, hsa-miR-7111-5p, hsa-miR-4692, hsa-miR-6731-5p,
hsa-miR-4762-3p, hsa-miR-6809-3p, hsa-miR-4668-5p, hsa-miR-658, hsa-miR-4650-3p, hsa-miR-26a-5p, hsa-miR-6509-3p, hsa-miR-6870-3p, hsa-miR-6892-3p, hsa-miR-520e-3p, hsa-miR-4798-5p, hsa-miR-519e-5p, hsa-miR-5006-3p, hsa-miR-6894-3p, hsa-miR-193b-5p, hsa-miR-6829-3p, hsa-miR-548az-3p, hsa-miR-670-3p, hsa-miR-548c-5p, hsa-miR-665, hsa-miR-3190-5p, hsa-miR-3680-3p, hsa-miR-4500, hsa-miR-3613-3p, hsa-miR-30b-5p,
hsa-miR-3609, hsa-miR-4778-3p, hsa-miR-6817-3p, hsa-miR-6782-5p, hsa-miR-1233-5p, hsa-miR-4733-5p, hsa-miR-6744-5p, hsa-miR-873-3p, hsa-miR-212-5p, hsa-miR-642b-3p, hsa-miR-545-3p, hsa-miR-374a-5p, hsa-miR-3133, hsa-miR-92b-3p, hsa-miR-425-5p, hsa-miR-6743-5p, hsa-miR-497-5p, hsa-miR-4325, hsa-miR-302d-5p, hsa-miR-7160-5p, hsa-miR-3929, hsa-miR-7157-5p, hsa-miR-6845-3p, hsa-miR-4747-3p, hsa-miR-6751-5p,
hsa-miR-5692a, hsa-let-7a-5p, hsa-miR-619-5p, hsa-let-7e-5p, hsa-miR-4438, hsa-miR-615-3p, hsa-miR-4725-3p, hsa-miR-99b-3p, hsa-miR-4645-3p, hsa-miR-5008-3p, hsa-miR-1273h-5p, hsa-miR-6504-3p, hsa-miR-4768-5p, hsa-miR-6795-5p, hsa-miR-1307-3p, hsa-miR-6840-3p, hsa-miR-6746-5p, hsa-miR-192-5p, hsa-miR-1224-3p, hsa-miR-4464, hsa-miR-324-3p, hsa-miR-4460, hsa-miR-200a-3p, hsa-miR-1277-5p, hsa-miR-3926,
hsa-miR-526b-3p, hsa-miR-660-3p, hsa-miR-3135a, hsa-miR-4802-5p, hsa-miR-1271-3p, hsa-miR-550a-3-5p, hsa-miR-29a-5p, hsa-miR-372-3p, hsa-miR-150-5p, hsa-miR-4499, hsa-miR-6759-3p, hsa-miR-7855-5p, hsa-miR-3927-5p, hsa-miR-149-3p, hsa-miR-193b-3p, hsa-miR-204-3p, hsa-miR-558, hsa-miR-4757-5p, hsa-miR-6799-5p, hsa-miR-6821-3p, hsa-miR-6785-5p, hsa-miR-519d-5p, hsa-miR-92a-3p, hsa-miR-103a-3p, hsa-miR-6876-5p,
hsa-miR-877-3p, hsa-miR-6885-3p, hsa-miR-423-5p, hsa-miR-99a-3p, hsa-miR-30c-1-3p, hsa-miR-548a-5p

microRNA set: double-strand break repair via nonhomologous end joining (GO:0006303)
